# Delta-1-pyrroline-5-carboxylate dehydrogenase deficiency

Organism: Homo sapiens
Source: Enrichr library Rare Diseases AutoRIF Gene Lists
Set type: genes associated with a disease
Resource: https://amp.pharm.mssm.edu/geneshot/

Genes (10):
- G6PD (glucose-6-phosphate dehydrogenase)
- HP (haptoglobin)
- ALDH18A1 (aldehyde dehydrogenase 18 family member A1)
- GK (glycerol kinase)
- ALDH4A1 (aldehyde dehydrogenase 4 family member A1)
- SOS1 (SOS Ras/Rac guanine nucleotide exchange factor 1)
- ALDH5A1 (aldehyde dehydrogenase 5 family member A1)
- BDNF (brain derived neurotrophic factor)
- PRODH (proline dehydrogenase 1)
- TANK (TRAF family member associated NFKB activator)
